actin-dependent atpase activity
Homo sapiens, Harmonizome dataset GO Molecular Function Annotations 2015

Catalysis of the reaction: ATP + H2O = ADP + phosphate. This reaction requires the presence of an actin filament to accelerate release of ADP and phosphate. (Gene Ontology, GO_0030898)

Link: http://amigo.geneontology.org/amigo/term/GO:0030898
Set type: molecular function

Genes (12):
MYO10 MYO9B MYH9 MYO1D MYO1C MYO7A MYH6 MYH7 MYH14 MYH10 MYO3A MYL6
